Disease: enhanced S-cone syndrome 2
Species: Homo sapiens
Database: Alliance of Genome Resources disease annotations
Description: A retinal disease that is characterized by an increased number of cones in the retina, primarily those expressing S-cone opsins that has material basis in compound heterozygous and homozygous mutation in the NRL gene on chromosome 14q11.
Identifier: DOID:0061232
Synonyms: ESCS2
Parent terms: is a enhanced S-cone syndrome
Evidence codes: IAGP association of genotype and phenotype

Associated genes (1):
- NRL (neural retina leucine zipper): implicated, IAGP
